DIGITOXIN
Homo sapiens, DGIdb

Targets (18):
- AR (androgen receptor): DTC
- ATAD5 (ATPase family AAA domain containing 5): DTC
- ATP1A1 (ATPase Na+/K+ transporting subunit alpha 1): inhibitor; ChEMBL, GuideToPharmacology, TEND, TdgClinicalTrial
- ATP1A2 (ATPase Na+/K+ transporting subunit alpha 2): inhibitor; ChEMBL
- ATP1A3 (ATPase Na+/K+ transporting subunit alpha 3): inhibitor; ChEMBL
- ATP1A4 (ATPase Na+/K+ transporting subunit alpha 4): inhibitor; ChEMBL
- ATP1B1 (ATPase Na+/K+ transporting subunit beta 1): inhibitor; ChEMBL
- ATP1B2 (ATPase Na+/K+ transporting subunit beta 2): inhibitor; ChEMBL
- ATP1B3 (ATPase Na+/K+ transporting subunit beta 3): inhibitor; ChEMBL
- FXYD2 (FXYD domain containing ion transport regulator 2): inhibitor; ChEMBL
- GMNN (geminin DNA replication inhibitor): DTC
- IDH1 (isocitrate dehydrogenase (NADP(+)) 1): DTC
- NFE2L2 (NFE2 like bZIP transcription factor 2): DTC
- NR3C1 (nuclear receptor subfamily 3 group C member 1): DTC
- SMAD3 (SMAD family member 3): DTC
- STAT3 (signal transducer and activator of transcription 3): DTC
- TOP2A (DNA topoisomerase II alpha): DTC
- TOP2B (DNA topoisomerase II beta): DTC
